Organism: Bos taurus
Source: Gene Ontology annotations
Aspect: molecular function
Evidence codes: IBA biological aspect of ancestor; IEA electronic annotation; ISS sequence or structural similarity

Genes annotated directly (1):
- PC: enables, IEA; ISS; IBA

GO term: pyruvate carboxylase activity
Catalysis of the reaction: ATP + bicarbonate + pyruvate = ADP + 2 H+ + oxaloacetate + phosphate.
Identifier: GO:0004736
Parent terms: is a ligase activity, forming carbon-carbon bonds
